Organism: Drosophila melanogaster
Source: Alliance of Genome Resources curated wild-type expression

Genes expressed here (2):
- Cf2 (Chorion factor 2): (embryonic stage 13, immunohistochemistry) PMID:12204268
- vimar (visceral mesodermal armadillo-repeats): (embryonic stage 13, in situ reporter) PMID:11691840

Structure: midgut longitudinal visceral muscle primordium
A(n) primordium that develops into some embryonic/larval midgut longitudinal visceral muscle cell.
Identifier: FBbt:00006013
Parent terms: is a developing embryonic structure; is a primordium; part of longitudinal trunk visceral muscle primordium
